Organism: Danio rerio
Source: FishEnrichr library GO Biological Process GeneRIF
Set type: genes linked to the term through PubMed papers that mention both

Genes (14):
irf8, nog2, metap2b, rspo1, tal1, jam2a, 192346, wnt16, bmp4, sae1, LOC101885606, grem1a, spi1b, vegfaa

Gene set: ventral aorta development (GO:0035908)
